# BAY_8805

Organism: Homo sapiens
Source: Probes & Drugs

Targets (9):
- CHRM1 (cholinergic receptor muscarinic 1): biochemical pActivity 5.66
- TMEM97 (transmembrane protein 97): biochemical pActivity 5.98
- CHRM3 (cholinergic receptor muscarinic 3): biochemical pActivity 5.72
- DRD3 (dopamine receptor D3): biochemical pActivity 6.3
- CHRM2 (cholinergic receptor muscarinic 2): biochemical pActivity 5.98
- SLC6A3 (solute carrier family 6 member 3): biochemical pActivity 5.34
- CHRM4 (cholinergic receptor muscarinic 4): biochemical pActivity 6.05
- METAP2 (methionyl aminopeptidase 2): biochemical pActivity 8.24
- HRH3 (histamine receptor H3): biochemical pActivity 7.14
